GO term: obsolete kynurenine metabolic process
Species: Xenopus laevis
Database: Gene Ontology annotations
Description: OBSOLETE. The chemical reactions and pathways involving kynurenine, the amino acid 3-(2-aminobenzoyl)-alanine.
Identifier: GO:0070189
Synonyms: kynurenine metabolism
Aspect: biological process
Evidence codes: IEA electronic annotation

Genes annotated directly (3):
- kyat1.L (kynurenine aminotransferase 1 L homeolog): acts upstream of or within, IEA
- kyat3.L (kynurenine aminotransferase 3 L homeolog): acts upstream of or within, IEA
- kyat3.S (kynurenine aminotransferase 3 S homeolog): acts upstream of or within, IEA
